Set: SNU-475
Species: Homo sapiens
Database: Enrichr library DepMap CRISPR GeneDependency CellLines 2023
Set type: genes whose CRISPR knockout reduces the fitness of a cancer cell line
Resource: https://depmap.org/

Genes (491):
POLR3D, PIGW, KIF2C, NDUFB4, RTRAF, NFKBIE, TLN1, WDR73, SMARCD2, OTUD5, ZNF658, SCNM1, SHOC2, ARID1A, HAPLN2, PDCD5, GOLGA8N, CEP43, RCC1L, NFE2L2, EXT2, NUP188, MRPL16, HEATR3, CCDC43,
PIGH, CDK6, IMMT, POLE3, VOPP1, MAPK1, PTK2, BCDIN3D, NME2, EME1, ADPRS, KREMEN2, DLG5, MRPL17, POGZ, ABHD15, TMEM41B, C1QBP, TOR2A, FAAP20, LENG1, TROAP, MYBL2, RNF40, HNRNPUL2,
OR9G1, KCTD10, MEN1, ANAPC13, OR8I2, WDR83OS, UQCR11, MAST1, PPA2, POLD4, EXT1, HYAL2, HSF1, EHMT2, UBR5, GTF3C6, MPHOSPH8, MBNL1, ATP5MC1, CACNB3, COX11, WWTR1, SETD5, ADPGK, TOMM70,
POM121, TMCO6, ZNF593, SURF4, TRNAU1AP, CHTOP, DPM3, FANCM, ATP5IF1, INHBE, SPAG9, HAP1, RER1, H3C2, FBLIM1, UQCRQ, CCDC12, ASCC3, UCHL5, NCKAP1, RRAD, TRUB2, ARMC5, KDSR, CTDNEP1,
C3orf38, AP1G1, BRCA1, DSCC1, HCFC1R1, PDE12, ATP5MG, SUCO, SSR2, TMEM11, HSD17B10, NFATC2IP, SPCS1, EPOP, VTI1B, RILP, SLC33A1, CHRM4, EARS2, RHEBL1, SLC25A10, SRSF9, SINHCAF, DDN, MRPS6,
C17orf58, AMBRA1, COA7, RPUSD4, MRPL3, YPEL4, EIF5AL1, ERBB2, KIF22, PPP1R3E, MDC1, KDM8, MDK, TMEM216, PRDX2, NUDT8, FBXL12, HEXIM1, ZFC3H1, RBM15, SSH3, KRTAP10-9, PRDM10, STAG2, VKORC1L1,
PDSS2, EGLN1, NASP, BRK1, MRPS26, DCP2, NONO, PTRH2, SLMAP, BAZ1B, LUC7L2, BLTP2, HECTD1, CITED4, DLD, MON2, MYBPHL, PHF21A, ARHGAP1, UBAP2L, RBM12, GPI, GLRX5, NAF1, TOX4,
ALG5, ZFP36L1, RFC1, UBA5, KRTAP4-3, ACTR5, RNF168, LTB4R, METTL1, RSBN1L, SPECC1L, SPATS1, ODR4, NSMCE1, CHTF18, SNAI2, C2orf68, TBL1XR1, CTNND1, TSFM, MOG, MLXIPL, TAPT1, TEFM, AXIN2,
PDGFRA, PSPC1, TXK, FADD, KATNB1, FARS2, NFRKB, KCNK7, GNB1, PALB2, COQ2, CSH2, SCG5, COA3, DDX50, HSD17B12, VMA21, ATP6V0E1, MRPS18B, SNRPA, HOXB3, NUTM2A, IWS1, SELENOH, ASF1A,
MRM2, MRPS7, ZNF511, MEIOC, MIPEP, H3-3B, CEBPD, MARCHF9, PRKRIP1, SEC62, DUXA, GLRX3, TAF1D, PRORP, MEAF6, RRP36, NISCH, MRPS35, LGALS9B, ITGAV, MRPL23, PCGF2, PHGR1, FOSL1, TWIST2,
SLC29A2, CDCA3, CIT, HARBI1, CUL4B, LSM14A, NDUFC1, MZT2A, MRPL48, PYURF, AIFM1, TIPRL, H3C4, MARCHF5, GUSB, KLF16, UFL1, SPTSSA, LEMD2, F2, UBE2S, MRPL50, LAMTOR4, PTTG1, ENO1,
COX6A2, ANXA8L1, ADAT3, YTHDF2, TRMT10C, OR4K1, SS18, BIRC6, NAGLU, EIF3L, THOC6, ARF1, CDH24, RMI2, ALDOC, SNX32, MRPS30, FAHD2A, RNF123, HNRNPA1, MIB1, WDR48, GNAI2, FERMT2, SCYL1,
MRPL14, SOS1, PLEKHM1, WDR6, HEMK2, OGA, DIP2B, FKBP1A, WAC, TSC22D2, CFDP1, GID4, PABIR1, TAFAZZIN, KIFBP, UBE2A, USE1, ACACA, RPRD1B, TEN1, CDKN2AIP, NOA1, MYCBPAP, PDCL, PLAC9,
METTL17, FASN, ABHD11, ZEB1, FAM222B, SERF2, XPO4, RSAD1, CDC42SE1, GOLGA8M, TUBG2, PPP2R2A, ITGB3, STOML2, PRPF39, SLC25A26, ANKRD11, KPNA4, KPNA2, PKN2, ZC3H13, MRPL12, EIF4ENIF1, INTS10, PC,
KRT33A, PHF12, OAZ1, EXOC8, FGFR1, LIN7C, H2BC18, TLCD1, CCDC137, EMC6, TIMM8A, ZNF408, PDGFRB, IFRD2, OR4N2, POLR1G, PDS5A, ARMC10, QRICH1, ZFP36L2, ESX1, IGLON5, GADD45GIP1, TBC1D28, POLR2M,
UFM1, SLC39A10, SP2, ZNF143, MUS81, MIMS1, TSPAN31, NDUFA6, NDUFAF3, MRM1, PARL, VPS29, BAP1, KIF18B, NDUFA2, JUN, IQCC, DAND5, MCMBP, SMAD7, COX10, LMNA, APC, FOXK1, WBP4,
MADD, ISYNA1, DNAJA1, H3-4, PSTK, FAM50A, CENPX, ITGA2B, NDUFS2, ZNHIT1, REV3L, CKS2, NIPBL, PPP6R3, SLX4, PTCD1, DDB2, TADA2A, NR2C2AP, TBX10, LMNB2, MICOS13, LLPH, PACSIN3, COA5,
CBFB, GSTP1, SOCS3, PGBDF, COX8A, NUDT16L1, CLCC1, MMGT1, HSD11B1L, VWCE, ZP3, GCN1, CRYGD, TTC22, GMNN, XYLT2, SETDB1, KIAA1143, MRPL15, NDUFV1, FAAP100, HNRNPR, CERS2, TSEN34, VPS36,
SOWAHC, IDH3A, ADAM11, PNKP, ATP23, MICOS10, PDCL3, VEZF1, STN1, CYB561, MATR3, FZR1, LRRC37A2, TIPARP, YAP1, HUS1, CUL2, ZNF622, ATF7IP, RMND5A, KRAS, H2AC25, WARS2, USP33, IER3IP1,
FANCL, TMEM167A, LSM12, RBBP7, SLC35B2, PEX11B, CCDC74B, AHCYL1, SCAMP4, EMC4, SRRM2, KMT2B, VCL, MRPS25, XKR8, TWF1
